# tetrahydrofolate metabolic process

Organism: Homo sapiens
Source: Gene Ontology annotations
Aspect: biological process
Evidence codes: IBA biological aspect of ancestor; IDA direct assay; IEA electronic annotation

The chemical reactions and pathways involving tetrahydrofolate, 5,6,7,8-tetrahydrofolic acid, a folate derivative bearing additional hydrogens on the pterin group.

Genes annotated directly (8):
- SHMT2 (serine hydroxymethyltransferase 2): involved in, IDA PMID:24075985; IDA PMID:25619277; IBA; IEA
- SHMT1 (serine hydroxymethyltransferase 1): involved in, IDA PMID:24698160; IDA PMID:30035852; IDA PMID:38996576; IBA; 1 more
- MTHFS (methenyltetrahydrofolate synthetase): involved in, IDA PMID:19738041; IDA (occurs in liver; occurs in mitochondrion) PMID:7766710
- DHFR (dihydrofolate reductase): involved in, IDA PMID:12096917; IDA PMID:21876184; IEA
- MTR (5-methyltetrahydrofolate-homocysteine methyltransferase): involved in, IBA
- DHFR2 (dihydrofolate reductase 2): involved in, IDA PMID:21876184; IEA
- MTHFD1L (methylenetetrahydrofolate dehydrogenase (NADP+ dependent) 1 like): involved in, IEA
- MTHFD2 (methylenetetrahydrofolate dehydrogenase (NADP+ dependent) 2, methenyltetrahydrofolate cyclohydrolase): involved in, IDA PMID:8218174

Further genes annotated to more specific terms (11):
- AASDHPPT (aminoadipate-semialdehyde dehydrogenase-phosphopantetheinyl transferase)
- ALDH1L1 (aldehyde dehydrogenase 1 family member L1)
- ALDH1L2 (aldehyde dehydrogenase 1 family member L2)
- ATIC (5-aminoimidazole-4-carboxamide ribonucleotide formyltransferase/IMP cyclohydrolase)
- FOLR1 (folate receptor alpha)
- GCH1 (GTP cyclohydrolase 1)
- MTHFD1 (methylenetetrahydrofolate dehydrogenase, cyclohydrolase and formyltetrahydrofolate synthetase 1)
- MTHFD2L (methylenetetrahydrofolate dehydrogenase (NADP+ dependent) 2 like)
- MTHFR (methylenetetrahydrofolate reductase)
- SLC46A1 (solute carrier family 46 member 1)
- TYMS (thymidylate synthetase)

Identifier: GO:0046653
Synonyms: tetrahydrofolate metabolism
Parent terms: is a folic acid-containing compound metabolic process
Child terms with annotated genes: 10-formyltetrahydrofolate metabolic process (5); tetrahydrofolate biosynthetic process (16)
